# PMC3766266-1476-4598-12-70-S2.xlsx-DePreterMcArdleWilzén 14 Down-GeneID

Organism: Homo sapiens
Source: Enrichr library Rummagene signatures
Set type: gene sets mined from supplementary tables of open-access papers
Resource: https://rummagene.com/

Labelled down (247):
ACACA, ACTL6B, ACVR1B, ACVR2B, ACYP1, ADAM22, ADCY1, ADD2, ADGRA3, AKT3, ALCAM, ANKRD46, APBA2, ARHGEF10L, ASNS, ATP8A1, ATXN10, AUTS2, BASP1, BEND5, CACNA2D3, CAMK2B, CAMK2G, CBX1, CCND1,
CCT2, CCT3, CCT6A, CD24, CDK5R1, CEP68, CERK, CERS6, CFAP20, CHGA, CIRBP, CLASP1, CLASP2, CLGN, CNOT7, COIL, CSNK1E, CTNNBIP1, CXADR, CYFIP2, DAPK1, DBH, DCLK1, DCX, DDC,
DGUOK, DIABLO, DLG5, DNM1L, DOCK4, DPYSL3, DUSP12, DUT, DYNLT1, EEF1A2, ELAVL4, ENAH, ENOX1, EVL, FAAP100, FAM131B, FAM163A, FAM184A, FAM216A, FANCF, FBXO11, FECH, FGF13, FNBP1L, FRAT1,
FYN, GATA2, GATA3, GCH1, GDAP1L1, GINS1, GNAI1, GPR22, GTF2IRD1, H1-10, H2AC25, HDAC2, HDHD5, HIC2, HMGB3, IFT52, IGSF3, ILF2, INA, ING3, ISL1, KDM1A, KDM5B, KHDRBS1, KIAA0930,
KIF1B, KIF2A, KLHL23, LRPPRC, LRRC49, LRRTM2, LSM7, MAB21L1, MAD1L1, MAGI1, MARCKSL1, MCF2L, MCM2, MCM7, MDH2, MEIS1, MEIS2, MKRN1, MKRN4P, MMD, MSANTD3-TMEFF1, MYCN, MYL6B, MYT1, MZT2A,
MZT2B, NAP1L3, NARS2, NASP, NBEA, NCOA6, NELFCD, NELL2, NLRP1, NOL4, NR2F6, NRCAM, NREP, NSG2, NT5DC2, NTRK1, NUDT10, NUDT11, OBI1, OGG1, OLA1, PAFAH1B3, PAIP1, PAK5, PARP6,
PBX1, PGD, PHIP, PHOX2A, PHOX2B, PI4KA, PIP4K2B, PKIA, POLR1D, PRC1, PRIM1, PRKACB, PRKCZ, PRPF6, PRPF8, PRPSAP2, PSMD3, PSME3IP1, PTBP2, PTMA, RAB33A, RAB4A, RAE1, RALGDS, RAMP3,
RAPGEF6, RBFOX1, RBFOX2, RBP1, RGS17, RGS4, RGS5, RGS7, RIMBP2, RIMS3, RMI1, RNF5, RNFT2, RPS28, RSBN1, RTN1, RUFY3, RUNDC3B, RUNX1T1, S100PBP, SCAND1, SCG3, SCG5, SCN3A, SCN3B,
SEPHS1, SHC2, SINHCAF, SLC18A2, SLC38A1, SLCO3A1, SNRNP200, SOBP, SORBS2, SOX11, SOX4, SRPK1, SRR, SS18L1, STAC, STK25, STMN4, TBPL1, TDG, TERF2IP, TFAP2B, TH, TIA1, TLE4, TMEFF1,
TMEM151B, TMOD1, TOX3, TPTEP2-CSNK1E, TRIM2, TRIM24, TSPYL4, TUBB, TUBB2B, TUBB3, TULP4, USP22, WASF1, ZCCHC14, ZFP64, ZFPM2, ZNF248, ZNF292, ZNF423, ZNF629, ZNF804A, ZNHIT3

Study: PMC3766266
